Signature: Prostate_Floryk05_68genes
Species: Homo sapiens
Database: GeneSigDB
Description: SuppTable 4. Common down-regulated proliferation genes at 72 h of TB and MPA treatment
Tissue: Prostate
Study organism: Human
Platform: affy_U133Plus2
Source paper: PMID 16357169, SuppTable41

Genes (59):
- AC024270.1
- BIRC5 (baculoviral IAP repeat containing 5)
- BUB1 (BUB1 mitotic checkpoint serine/threonine kinase)
- CALB1 (calbindin 1)
- CCNA2 (cyclin A2)
- CCNB1 (cyclin B1)
- CDC20 (cell division cycle 20)
- CDC25A (cell division cycle 25A)
- CDC25C (cell division cycle 25C)
- CDC45 (cell division cycle 45)
- CDC6 (cell division cycle 6)
- CDK1 (cyclin dependent kinase 1)
- CDKN2C (cyclin dependent kinase inhibitor 2C)
- CHAF1A (chromatin assembly factor 1 subunit A)
- CHEK1 (checkpoint kinase 1)
- CSE1L (chromosome segregation 1 like)
- CUL2 (cullin 2)
- DTYMK (deoxythymidylate kinase)
- GINS2 (GINS complex subunit 2)
- GTSE1 (G2 and S-phase expressed 1)
- HMGB1 (high mobility group box 1)
- IGFBP4 (insulin like growth factor binding protein 4)
- ILF3 (interleukin enhancer binding factor 3)
- KIF11 (kinesin family member 11)
- KIF15 (kinesin family member 15)
- KIF20B (kinesin family member 20B)
- KIF2C (kinesin family member 2C)
- MAD2L1 (mitotic arrest deficient 2 like 1)
- MCM4 (minichromosome maintenance complex component 4)
- MCM5 (minichromosome maintenance complex component 5)
- MCM6 (minichromosome maintenance complex component 6)
- MKI67 (marker of proliferation Ki-67)
- MPHOSPH9 (M-phase phosphoprotein 9)
- NCAPD2 (non-SMC condensin I complex subunit D2)
- NCAPG (non-SMC condensin I complex subunit G)
- NDC80 (NDC80 kinetochore complex component)
- NEK2 (NIMA related kinase 2)
- NUF2 (NUF2 component of NDC80 kinetochore complex)
- ORC5 (origin recognition complex subunit 5)
- PBRM1 (polybromo 1)
- PLK1 (polo like kinase 1)
- PLK4 (polo like kinase 4)
- POLE3 (DNA polymerase epsilon 3, accessory subunit)
- PRIM2 (DNA primase subunit 2)
- PTHLH (parathyroid hormone like hormone)
- RAN (RAN, member RAS oncogene family)
- RBM14 (RNA binding motif protein 14)
- RCC1 (regulator of chromosome condensation 1)
- RFC3 (replication factor C subunit 3)
- RFC5 (replication factor C subunit 5)
- RFT1 (RFT1 glycolipid translocator homolog)
- SKP2 (S-phase kinase associated protein 2)
- SMC2 (structural maintenance of chromosomes 2)
- SMC3 (structural maintenance of chromosomes 3)
- STAG1 (STAG1 cohesin complex component)
- TFAM (transcription factor A, mitochondrial)
- TFDP1 (transcription factor Dp-1)
- WT1 (WT1 transcription factor)
- YEATS4 (YEATS domain containing 4)
